NAD+ synthase (glutamine-hydrolyzing) activity
Aspergillus nidulans FGSC A4, Gene Ontology annotations

Catalysis of the reaction: deamido-NAD+ + L-glutamine + ATP + H2O = L-glutamate + AMP + diphosphate + NAD+ + H+.

Identifier: GO:0003952
Synonyms: NAD synthase (glutamine-hydrolyzing) activity
Parent terms: is a carbon-nitrogen ligase activity, with glutamine as amido-N-donor
Aspect: molecular function
Evidence codes: IBA biological aspect of ancestor; IEA electronic annotation

Genes annotated directly (1):
- ANIA_08203 (glutamine-dependent NAD(+) synthetase): enables, IBA; IEA
